Kinase: EPHA1 (EPH receptor A1)
Species: Homo sapiens
Database: KEA3, GTEx.coexp library
Content: genes co-expressed with the kinase across GTEx samples

Co-expressed genes (300):
A2ML1, ABTB3, ACOX3, ADH7, ALDH3A1, ALDH3B2, ALS2CL, ANXA1, AQP3, ARF6, ARHGEF5, ATG9B, BARX2, BICDL2, BNIPL, C15orf62, C19orf33, C1orf116, C6orf132, CALML3, CAPN1, CAPN14, CAPNS2, CARD14, CBLC,
CCDC120, CD164L2, CDCP1, CDKN2B, CELSR1, CERS3, CHMP4C, CIMAP2, CLCA2, CLIC3, CLINT1, CLTB, CNFN, CRABP2, CRB3, CRCT1, CRNN, CRYBG1, CRYBG2, CSTA, CWH43, CYP4F29P, CYSRT1, DAPL1, DAPP1,
DGKA, DHRS1, DSC2, DSG1-AS1, DSG3, DTX2, DUOXA1, DYNAP, ECM1, EDAR, EHF, EIF6, EMP1, ENDOU, EPGN, EPHA2, EPHX3, EPIST, EPS8L1, EPS8L2, ERO1A, ESPL1, ESRP1, ESRP2, EVPL,
EVPLL, FABP5, FAM110C, FAM135A, FBXW10B, FGFBP1, FTLP10, FUT3, FUT6, FZD10, GBP6, GGT6, GID8, GIPC1, GJB2, GJB5, GJB6, GLTP, GNA15, GPR157, GPR78, GPR87, GRB7, GRHL1, GRHL2,
GRHL3, GSDMC, GSTP1, HES2, HNRNPA1P33, HOXB1, IGSF3, IL18, IL1RN, IL20RB, IL36R, INAVA, IPPK, IQANK1, IRF6, IVL, JUP, KDF1, KLF5, KLK10, KLK11, KLK12, KLK13, KLK8, KRT13,
KRT15, KRT4, KRT5, KRT78, LAD1, LINC00330, LINC00958, LINC01269, LINC02178, LINC02487, LINC02560, LPAR5, LY6D, LYPD2, LYPD3, MAB21L3, MAB21L4, MAL, MAL2, MALL, MAPK13, MARK2, MAST4, MEAK7, MGST2,
MIR205HG, MPZL2, MPZL3, MREG, MROH6, MUC21, N4BP3, NAA20, NCCRP1, NECTIN1, NECTIN4, NHERF1, NIBAN2, NIPAL1, NLRX1, NMU, NUAK2, OR7E91P, OTOP3, OVOL1, P2RY1, PADI1, PAX9, PGLYRP3, PGM2,
PHACTR4, PHLDB3, PIGN, PITX1, PKP3, PLD2, PLEKHM1, PLEKHN1, PPL, PPP4R1, PRDM1, PROM2, PRRG4, PRSS27, PTK6, PYM1, RAB10, RAB11A, RAB25, RAB27B, RAB38, RABGGTA, RAET1E, RAET1G, RAET1L,
RAPGEFL1, RARG, RASSF10, RBBP8NL, RCC2, RCOR1, RDH13, REEP4, RELCH, RHBDL2, RHCG, RHOD, RHOV, RIPK4, RNF222, RNF223, RNF225, RREB1, S100A14, S100A16, S100A2, SACK1A, SACK1C, SACK1G, SACK1H,
SCEL, SCRIB, SDC1, SDCBP2, SEMA3F, SEMA4B, SERPINB13, SERPINB2, SERPINB3, SERPINB5, SFN, SGPL1, SH2D3A, SH3GL1, SIRT7, SLC27A4, SLC61A1, SLURP1, SMAGP, SOWAHC, SOX15, SPINK5, SPINT1, SPRR1A, SPRR1B,
SPRR3, SRD5A1, STAP2, STK24, SULT2B1, SYTL1, TACSTD2, TBX6, TECR, TGM1, TGM3, TMEM134, TMEM154, TMEM184A, TMEM254, TMEM40, TMEM79, TMOD3, TMPRSS11A, TMPRSS11B, TMPRSS11BNL, TMPRSS11D, TMPRSS11E, TMPRSS11F, TMPRSS11GP,
TMPRSS4, TP53AIP1, TPRG1, TPRXL, TRIM16, TRIM29, TTC22, TTC9, TTLL12, TXN, TXNDC17, UGT1A7, USH1G, USP6NL, VAMP8, VAV3, VPS4B, VSIG10L, ZBTB5, ZBTB7C, ZDHHC13, ZDHHC5, ZNF185, ZNF750, ZSWIM4
